RIMANTADINE
Homo sapiens, Probes & Drugs

Targets (5):
- BLOC1S6 (biogenesis of lysosomal organelles complex 1 subunit 6): cellular pActivity 4.96
- SLC47A1 (solute carrier family 47 member 1): cellular pActivity 5.14
- HA: biochemical pActivity 7.52
- M: inhibitor; biochemical pActivity 5.63; cellular pActivity 5.06; drug target
- SLC22A2 (solute carrier family 22 member 2): cellular pActivity 5.36
